Disease: hypertrophic cardiomyopathy 18
Species: Mus musculus
Database: Alliance of Genome Resources disease annotations
Description: A familial hypertrophic cardiomyopathy that has material basis in heterozygous mutation in the gene encoding phospholamban (PLN) on chromosome 6q22.1.
Identifier: DOID:0110324
Synonyms: cardiomyopathy familial hypertrophic 18; CMH18
Parent terms: is a familial hypertrophic cardiomyopathy
Evidence codes: IEA electronic annotation

Associated genes (1):
- Pln (phospholamban): implicated via orthology, IEA based on PLN (Hsa)
